Organism: Homo sapiens
Source: Enrichr library Rummagene signatures
Set type: gene sets mined from supplementary tables of open-access papers
Resource: https://rummagene.com/

Labelled down (108):
- ABCA12 (ATP binding cassette subfamily A member 12)
- ADRB1 (adrenoceptor beta 1)
- ANXA1 (annexin A1)
- APBB2 (amyloid beta precursor protein binding family B member 2)
- ARHGAP6 (Rho GTPase activating protein 6)
- BCHE (butyrylcholinesterase)
- BCL11B (BCL11 transcription factor B)
- CARMIL1 (capping protein regulator and myosin 1 linker 1)
- CD93 (CD93 molecule)
- CHI3L1 (chitinase 3 like 1)
- CLIC6 (CLIC family member 6)
- CNR1 (cannabinoid receptor 1)
- CTNNA2 (catenin alpha 2)
- CXCL14 (C-X-C motif chemokine ligand 14)
- CXXC4 (CXXC finger protein 4)
- DLG5 (discs large MAGUK scaffold protein 5)
- DLGAP1 (DLG associated protein 1)
- DNAJC6 (DnaJ heat shock protein family (Hsp40) member C6)
- DNASE1L3 (deoxyribonuclease 1L3)
- DSC2 (desmocollin 2)
- DSC3 (desmocollin 3)
- DSG2 (desmoglein 2)
- DZIP1 (DAZ interacting zinc finger protein 1)
- EFNA5 (ephrin A5)
- EPDR1 (ependymin related 1)
- FAM171B (family with sequence similarity 171 member B)
- FAM174B (family with sequence similarity 174 member B)
- FARP1 (FERM, ARH/RhoGEF and pleckstrin domain protein 1)
- FCER2 (Fc epsilon receptor II)
- FERMT2 (FERM domain containing kindlin 2)
- FHL2 (four and a half LIM domains 2)
- FHOD3 (formin homology 2 domain containing 3)
- FYN (FYN proto-oncogene, Src family tyrosine kinase)
- GAD1 (glutamate decarboxylase 1)
- GCC2 (GRIP and coiled-coil domain containing 2)
- GHR (growth hormone receptor)
- GLT1D1 (glycosyltransferase 1 domain containing 1)
- GPM6A (glycoprotein M6A)
- GRIA3 (glutamate ionotropic receptor AMPA type subunit 3)
- GUCY1A1 (guanylate cyclase 1 soluble subunit alpha 1)
- GUCY1B1 (guanylate cyclase 1 soluble subunit beta 1)
- HCK (HCK proto-oncogene, Src family tyrosine kinase)
- HECW2 (HECT, C2 and WW domain containing E3 ubiquitin protein ligase 2)
- HNF4G (hepatocyte nuclear factor 4 gamma)
- IL1R1 (interleukin 1 receptor type 1)
- IL1R2 (interleukin 1 receptor type 2)
- INPP4B (inositol polyphosphate-4-phosphatase type II B)
- KCNK1 (potassium two pore domain channel subfamily K member 1)
- KIF21A (kinesin family member 21A)
- LHX2 (LIM homeobox 2)
- LIN7A (lin-7 cell polarity scaffold A)
- LMO3 (LIM domain only 3)
- LNX1 (ligand of numb-protein X 1)
- LRMDA (leucine rich melanocyte differentiation associated)
- LRP12 (LDL receptor related protein 12)
- LRP6 (LDL receptor related protein 6)
- LYPD6B (LY6/PLAUR domain containing 6B)
- MAL (mal, T cell differentiation protein (MAL blood group))
- MCTP1 (multiple C2 and transmembrane domain containing 1)
- MEIS2 (Meis homeobox 2)
- MGST1 (microsomal glutathione S-transferase 1)
- MS4A7 (membrane spanning 4-domains A7)
- MUC13 (mucin 13, cell surface associated)
- MUC19 (mucin 19, oligomeric (gene/pseudogene))
- MYRF (myelin regulatory factor)
- NAP1L2 (nucleosome assembly protein 1 like 2)
- NEXMIF (neurite extension and migration factor)
- NRCAM (neuronal cell adhesion molecule)
- NT5E (5'-nucleotidase ecto)
- P3H2 (prolyl 3-hydroxylase 2)
- PARM1 (prostate androgen-regulated mucin-like protein 1)
- PFN2 (profilin 2)
- PIEZO2 (piezo type mechanosensitive ion channel component 2)
- PLA2G4A (phospholipase A2 group IVA)
- PLCL1 (phospholipase C like 1 (inactive))
- PLD1 (phospholipase D1)
- PLOD2 (procollagen-lysine,2-oxoglutarate 5-dioxygenase 2)
- PRKCH (protein kinase C eta)
- PTPN14 (protein tyrosine phosphatase non-receptor type 14)
- RBPMS2 (RNA binding protein, mRNA processing factor 2)
- RGS20 (regulator of G protein signaling 20)
- RIMBP2 (RIMS binding protein 2)
- RND3 (Rho family GTPase 3)
- SERPINA1 (serpin family A member 1)
- SERPINB10 (serpin family B member 10)
- SERPINB2 (serpin family B member 2)
- SMAD1 (SMAD family member 1)
- SPRY2 (sprouty RTK signaling antagonist 2)
- ST3GAL6 (ST3 beta-galactoside alpha-2,3-sialyltransferase 6)
- STEAP1 (STEAP family member 1)
- STEAP1B (STEAP family member 1B)
- STEAP2 (STEAP2 metalloreductase)
- TANC1 (tetratricopeptide repeat, ankyrin repeat and coiled-coil containing 1)
- TBX15 (T-box transcription factor 15)
- TBXT (T-box transcription factor T)
- TENT5A (terminal nucleotidyltransferase 5A)
- TMTC1 (transmembrane O-mannosyltransferase targeting cadherins 1)
- TNFRSF19 (TNF receptor superfamily member 19)
- TOM1L1 (target of myb1 like 1 membrane trafficking protein)
- TPBG (trophoblast glycoprotein)
- TREM1 (triggering receptor expressed on myeloid cells 1)
- TSPAN12 (tetraspanin 12)
- UCHL1 (ubiquitin C-terminal hydrolase L1)
- UNC13C (unc-13 homolog C)
- WWTR1 (WW domain containing transcription regulator 1)
- XCL1 (X-C motif chemokine ligand 1)
- XCL2 (X-C motif chemokine ligand 2)
- ZNF503 (zinc finger protein 503)

Gene set: PMC3723673-2040-2392-4-23-S1.xlsx-Down-regulated 151 Probe sets-Gene Symbol
Study: PMC3723673
